# riboflavin binding

Organism: Xenopus tropicalis
Source: Gene Ontology annotations
Aspect: molecular function
Evidence codes: IBA biological aspect of ancestor

Binding to riboflavin.

Genes annotated directly (2):
- rbp (riboflavin binding protein): enables, IBA
- rtbdn (retbindin): enables, IBA

Identifier: GO:1902444
Parent terms: is a anion binding; is a heterocyclic compound binding
